GO term: regulation of microtubule nucleation
Species: Drosophila melanogaster
Database: Gene Ontology annotations
Description: Any process that modulates the rate, frequency or extent of microtubule nucleation. Microtubule nucleation is the 'de novo' formation of a microtubule, in which tubulin heterodimers form metastable oligomeric aggregates, some of which go on to support formation of a complete microtubule. Microtubule nucleation usually occurs from a specific site within a cell.
Identifier: GO:0010968
Parent terms: is a regulation of microtubule polymerization
Regulates: regulates microtubule nucleation
Child terms with annotated genes: positive regulation of microtubule nucleation (2)
Aspect: biological process
Evidence codes: NAS non-traceable author statement

Genes annotated directly (8):
- msd1 (mitotic spindle density 1): involved in, NAS PMID:38587100
- msd5 (mitotic spindle density 5): involved in, NAS PMID:38587100
- dgt3 (dim gamma-tubulin 3): involved in, NAS PMID:38587100
- wac (wee Augmin): involved in, NAS PMID:38587100
- dgt2 (dim gamma-tubulin 2): involved in, NAS PMID:38587100
- dgt5 (dim gamma-tubulin 5): involved in, NAS PMID:38587100
- dgt4 (dim gamma-tubulin 4): involved in, NAS PMID:38587100
- dgt6 (dim gamma-tubulin 6): involved in, NAS PMID:38587100

Complexes and other annotated entities (1):
- Augmin complex: involved in, NAS PMID:38587100

Further genes annotated to more specific terms (2):
msps mv
